Organism: Homo sapiens
Source: Enrichr library Rummagene transcription factors
Set type: gene sets mined from supplementary tables of open-access papers
Resource: https://rummagene.com/

Genes (210):
ABCB1, ABCG2, ADGRA2, AKT1, AMER1, APC, ARRB2, ASCL2, ATOH1, AXIN2, AXL, BCL2, BIRC5, BMAL1, BMP4, BTRC, CCND1, CCND2, CCNE1, CD44, CHD8, CLDN1, CNBP, CPE, CREBBP,
CSNK1A1, CSNK1D, CSNK1E, CSNK1G1, CSNK1G2, CSNK1G3, CSNK2A1, CSNK2A3, CTNNB1, CUL1, CUL3, DDIT3, DHH, DISC1, DIXDC1, DKK1, DKK2, DKK4, DRD2, DVL1, DVL1P1, ENC1, FBXW11, FGF18, FGF20,
FGF4, FGF9, FN1, FOXA2, FOXM1, FOXN1, FRZB, FST, FZD2, FZD4, FZD5, FZD6, FZD7, FZD8, GAS1, GAST, GJA1, GLI1, GLI2, GLI3, GNAS, GNB1, GNG2, GPR153, GPR161,
GPR17, GPR37, GREM1, GRK2, GRK5, GRK6, GSK3A, GSK3B, HDAC1, HDAC2, HES1, HHIP, ID2, IFT172, IFT88, IHH, INVS, ISL1, JAG1, JAG2, JUN, KIF3A, KIF7, LAMC2, LBH,
LEF1, LEO1, LGALS3, LGR4, LGR5, LRP5, MAP2K1, MCC, MERTK, MET, MITF, MMP7, MSL1, MTDH, MTSS1, MYB, MYCBP, MYCN, NANOG, NANOGP1, NANOGP8, NDP, NEDD9, NKD1, NOS2,
NPHP3, NRCAM, PAF1, PAX6, PAX7, PAX9, PDX1, PIAS1, PKD1, POU5F1, POU5F1B, PPARD, PRKAA1, PRKAA2, PRKACA, PRKCD, PTCH1, PTCH2, PTTG1, PTTG2, PTTG3P, RAB23, RBBP4, RBBP7, ROR2,
RPS27A, RUNX2, RYK, S100A6, SALL4, SAP18, SAP30, SDC2, SENP2, SFRP2, SFRP4, SHH, SIN3A, SIN3B, SMO, SNAI1, SOST, SOX17, SOX2, SOX9, SP5, SPOP, STK36, SUFU, TAX1BP3,
TBX3, TCF3, TCF4, TCF7, TIAM1, TNFRSF11B, TNKS2, TPTEP2-CSNK1E, TSPAN12, TWIST1, TWIST2, UBA52, UBB, UBC, VEGFA, WLS, WNT1, WNT10A, WNT10B, WNT11, WNT16, WNT2, WNT3A, WNT4, WNT5A,
WNT5B, WNT6, WNT7A, WNT7B, WNT8A, WNT8B, WNT9A, WNT9B, XPO1, YAP1

Gene set: PMC8988201-EMMM-14-e14990-s008.xlsx-Sheet1-Dataset EV6 Wnt And Hh Pathway Associated Genes Assessed For Differential Expression After GPR56 KD AR
Study: PMC8988201
